# NONHSAG035866

Organism: Homo sapiens
Source: miEAA, NPInter mature

microRNAs (47):
- hsa-miR-129-5p
- hsa-miR-144-3p
- hsa-miR-199a-5p
- hsa-miR-199b-5p
- hsa-miR-200b-5p
- hsa-miR-200c-3p
- hsa-miR-204-3p
- hsa-miR-205-5p
- hsa-miR-20b-3p
- hsa-miR-21-3p
- hsa-miR-211-3p
- hsa-miR-216a-3p
- hsa-miR-223-3p
- hsa-miR-296-3p
- hsa-miR-299-3p
- hsa-miR-302a-3p
- hsa-miR-302b-3p
- hsa-miR-302d-3p
- hsa-miR-3129-5p
- hsa-miR-3167
- hsa-miR-335-3p
- hsa-miR-340-5p
- hsa-miR-34a-3p
- hsa-miR-34c-5p
- hsa-miR-362-5p
- hsa-miR-369-3p
- hsa-miR-373-3p
- hsa-miR-374c-5p
- hsa-miR-409-5p
- hsa-miR-410-3p
- hsa-miR-429
- hsa-miR-4458
- hsa-miR-449a
- hsa-miR-449b-3p
- hsa-miR-4500
- hsa-miR-487b-3p
- hsa-miR-493-5p
- hsa-miR-500b-5p
- hsa-miR-532-3p
- hsa-miR-542-3p
- hsa-miR-5688
- hsa-miR-590-3p
- hsa-miR-655-3p
- hsa-miR-7-2-3p
- hsa-miR-876-5p
- hsa-miR-892c-3p
- hsa-miR-9-5p
